Organism: Homo sapiens
Source: DisGeNET, all sources
Class: Congenital Abnormality

Score 0.1 to 0.3 (14):
- BMPR1A (bone morphogenetic protein receptor type 1A)
- MSH6 (mutS homolog 6)
- KRAS (KRas proto-oncogene, GTPase)
- EPCAM (epithelial cell adhesion molecule)
- MLH1 (mutL homolog 1)
- MSH2 (mutS homolog 2)
- PIK3CA (phosphatidylinositol-4,5-bisphosphate 3-kinase catalytic subunit alpha)
- PMS1 (PMS1 homolog 1, mismatch repair system component)
- PMS2 (PMS1 homolog 2, mismatch repair system component)
- RPS20 (ribosomal protein S20)
- TGFBR2 (transforming growth factor beta receptor 2)
- FAN1 (FANCD2 and FANCI associated nuclease 1)
- MLH3 (mutL homolog 3)
- SEMA4A (semaphorin 4A)

Disease: Cardiac diverticulum
UMLS: C4020965
